Organism: Saccharomyces cerevisiae
Source: YeastEnrichr library PPI Hubs BioGRID 2018
Set type: interaction partners of the named gene

Genes (626):
TOD6, RPS29A, CLU1, RRP12, IPP1, SSB2, TOP2, ILV3, ROK1, BUD22, MSC3, NIC96, MCM6, PUS6, RPN8, RPL24A, PDB1, RGR1, STM1, ATP16, MKT1, RPT6, TIF4631, TUB1, CDC48,
SNF1, ARF1, TIF4632, CKB2, UTP6, MHR1, SPT16, CYS4, RPP1B, UTP7, RPC10, MRT4, MRPS8, SLD5, MET1, IST1, RPP2B, GCN1, ALY1, ACS2, FKH1, CPR1, IDH1, IMP4, IDH2,
NUP1, ACP1, SHM1, TPS2, SSZ1, LEU4, UBA1, SCH9, RPL1A, APJ1, LCP5, CHC1, NAB6, EBP2, RPS21B, NOP15, KRS1, TIF11, ASC1, RPF2, RVB2, HHF1, MMS1, YTM1, DIN7,
LEO1, PUF3, CAR1, SHM2, APE3, RCK2, WRS1, GPD2, MRP51, TRP5, SLH1, ACO1, NOP4, GCD14, POB3, PRE10, EAF3, RPL19A, GEP5, YGR017W, GFA1, NUP57, YHB1, RTN1, SNU114,
RPN9, MRPS35, CCT7, MCM2, RPL15A, RCL1, RRP7, RPB8, RPS29B, NOP7, SRP40, CDC36, STE11, GCD10, HSP26, MGM101, NMD3, PSF2, EPO1, RRG8, YPT52, SRP68, MPP10, MAL31, PRP45,
ERG10, GDH2, NAM7, PRC1, TIF35, BRR2, MNP1, GBP2, NHP2, THS1, CSM3, VPS41, RPT1, COR1, PHO23, ERB1, RSC9, SSA3, YPT32, ISW2, ATP7, CHD1, DLD3, UFD4, SGD1,
RPL24B, NPR1, RFC4, SSF1, DSK2, BUD20, TMA19, ILS1, CTF4, SDH9, MCX1, DBP3, LTV1, SIS1, PET130, CIC1, MIS1, PCS60, ROM2, PRT1, IKI3, VTS1, HTB2, CKA2, BFR2,
MCM4, VAR1, BGL2, SHE1, RPF1, KRI1, MRPL11, MAK11, ARG3, RPL33B, ENP2, IPI3, MIF2, SEC61, HSP104, DPS1, VLD1, NOT3, PAF1, GCD1, YMR315W, SPT6, SIN3, BFR1, WTM1,
APE1, SNZ1, AHP1, NOG2, SGT2, IST2, RPA49, MRPL35, GPP1, HHT1, GYL1, YPI1, TUP1, NSA2, BRX1, IVY1, FAA4, APM3, AYT1, SVF1, PWP2, ADK1, RPL31A, FPR1, MPT5,
CKA1, MDJ1, SEC28, SNF7, CTR9, SRP72, YPT1, SEC24, LAT1, PTC5, PNO1, EUC1, UTP21, MCK1, TSA1, PCK1, FKH2, PRI1, UGP1, HXT6, ESL2, LIA1, ECM16, GLY1, TRP3,
BUD21, PMI40, YKL107W, GPN3, TEF4, MRPS12, ARO1, RPN3, NAP1, DOT6, RTF1, YGR130C, URA3, HXK2, UTP15, EFB1, YEF3, RVB1, RPC19, CNS1, RPL39, THR1, YLR419W, PGM2, NOP6,
RTT101, SNF5, VAS1, PRS1, ESL1, SOD2, BOI1, NOP1, NOP2, ECM33, CYS3, BMH2, RPN1, SEC14, NOP56, MOD5, MSS116, POR1, SAR1, TIF6, PFK2, GUS1, RUB1, RPS26A, DPB2,
YCR087C-A, PRB1, DED81, ILV5, GCD11, RRP3, DED1, MRC1, PRP8, TEF1, TIF3, NPL3, RPD3, HYP2, MPM1, RPA190, GPD1, MRP17, PRE2, GIN4, TAL1, ILV6, PWP1, TOM70, AAT2,
KRR1, FIP1, PRM5, SBP1, FUS3, LYS9, BOL3, SIT4, HIS4, TUB3, REH1, TRM1, SCJ1, SRP14, SRV2, UTP14, ILV2, SUP45, YPR148C, TRA1, RNR4, NUG1, HSC82, ADO1, GLK1,
RRP15, RPL37A, MAK16, RLP7, ACS1, GIC2, CBF5, RPB11, HSP42, ADE3, RNR2, RPP2A, GLT1, PPH21, MET6, MCM7, GAA1, TAF6, NOP13, RPL42A, RPG1, RTT107, RPP1, MRPS28, HOM6,
UTR2, HSP12, RPC40, POL4, GCD6, SCP160, SEC26, RBP95, ERG13, ARG4, RLP24, AI2, RIO2, GAR1, MDH2, TPS3, RPO21, CDC45, PSE1, WHI2, ARO4, RPL34B, GLR1, HTA1, RFC5,
PUF6, CUB1, ESC1, BAT1, HSP10, RNR1, MAM1, UPA2, RKM4, IRC19, RNQ1, NSA1, REA1, HOM2, MRP4, SEC4, SEC53, TOF1, RPN6, EFM5, APA1, MET17, VPH1, CAM1, BDF1,
PUF2, NPR2, SBE22, RSC8, YHR219W, FPR3, HRP1, ASK10, MRP1, ERG20, LSB3, PRS5, SEN1, QCR2, RPT4, TYS1, ELF1, GLN1, RPL22A, PSA1, SUB2, UTP22, RPA43, ZUO1, UTP23,
NOP58, DBP6, HSP60, ARP9, MSN4, USO1, GAT1, RPS23A, NAN1, SNF4, SMY2, RPS28B, GLC7, NOP12, VMA4, HAS1, SLA2, ADH3, GSP1, YRA1, TIF1, COP1, RPT5, VID30, ROD1,
CDC55, INO1, REI1, SKP1, MSM1, THG1, UTP8, CPR6, ARG1, YMR187C, MET22, HRB1, YDJ1, SST2, CDC25, LEU1, MAF1, NOG1, ENP1, RPL38, PDX1, RRP1, IMD4, SPT5, AAN1,
RSA4, SRB5, EIS1, ARC1, PBP1, ARX1, TAF10, RPL33A, YIL082W-A, KTR1, HPC2, TAF12, SEC21, RPT3, YDR341C, IMG1, ASN2, CDC60, IDP1, GUA1, COG6, CDC14, RPL40A, GRS1, SOF1,
FRS2, GAL11, SRP1, IMD3, NAF1, NAM9, ADE5, ICL1, RRM3, RET2, SNF6, RPS31, SEC7, RPL18A, ETT1, RPS0A, MDH1, EGD2, YTA7, UTP9, CCT2, TDH1, ALD4, STE50, BCP1,
PSF1, CCR4, LSP1, NOP10, SPB4, RET1, RPA135, TAF14, ERG26, HRR25, PAB1, MCM3, GVP36, PBP4, HIS1, PET123, RPS30A, SDH2, GLO1, SER3, CTF19, MRPS9, DRS1, RPB2, BMH1,
MRPL19, RPL31B, HMO1, RQC2, PUP2, PYC1, APL6, ENO1, ELP2, MRA1, LSM12, SEC27, CIT1, KRE33, STE12, RPN11, POL30, SES1, RPS27A, ORA1, UTP10, CPA2, PST2, INO80, ESF1,
MBF1, MRPL15, REG1, UTP20, NSR1, EDC3, ARG5, MRPS5, JSN1, SNP1, LYS12, ARB1, RPS10B, MAP2, HRT1, ADH1, TKL1, RPL43A, NET1, RSM23, PSF3, MCM5, RFC3, ADE13, DBP9,
SNU13

Set: MMS22
